Organism: Rattus norvegicus
Source: Rat Genome Database disease ontology annotations
Evidence codes: ISO sequence orthology

Genes annotated directly (1):
- Rpl26 (ribosomal protein L26): ISO from OMIM; ISO from ClinVar PMID:25741868

Disease: Diamond-Blackfan anemia 11
A Diamond-Blackfan anemia that has material basis in heterozygous mutation in the RPL26 gene on chromosome 17p13.1.
Identifier: DOID:0111892
Synonyms: DBA11; RPL26-related Diamond-Blackfan anemia
Parent terms: is a autosomal dominant disease; is a Diamond-Blackfan anemia
